Gene list: Mupapillomavirus 1 E1
Species: Homo sapiens
Database: Enrichr library Virus-Host PPI P-HIPSTer 2020
Set type: human proteins that interact, or are predicted to interact, with a virus or viral protein
Resource: http://phipster.org/

Genes (31):
ATM, BRCA1, CD8A, CTNNB1, ELAVL1, ESR1, GRB2, MDM2, NPM1, PSMC5, RAD23B, SFN, SQSTM1, SRC, STAT1, STAT3, SUMO1, TAP2, TERF1, TERF2, TK1, TP53, TRIM28, VCAM1, VCP,
YWHAB, YWHAE, YWHAG, YWHAH, YWHAQ, YWHAZ
